Brain expression cluster 46: Brainstem - Mixed function
Homo sapiens, Human Protein Atlas

Genes (237):
DYRK3, SPATA24, TEAD1, WFDC10B, HERC5, MMEL1, TSGA10, POU4F3, ZMYND12, DYDC2, OR12D2, ANKRD31, FNDC11, DERL3, FBXO15, WRAP53, ZNF837, FRMPD2, DHRSX, KIF4A, SYTL4, DPPA3, C22orf15, KDM1B, LOX,
CCDC33, LRRC51, GDF11, MEIG1, TNNI3, PLCE1, ANKFN1, CFAP418, MALRD1, TCF24, CIMIP1, GTF2IRD2, POTEF, RBP2, MUC7, DPEP1, OR11A1, PTGR2, LRRC70, ZNF117, POTEI, CHRNB4, CACNG6, AOC1, MRE11,
RP1, TTC34, GPR151, TMEM231, BBS5, DLX3, MYLK3, LRATD2, PINLYP, STXBP4, CCDC17, CDHR4, WDR6, SAPCD1, TMC4, ANKRD54, OR2J2, TPPP3, TAS1R1, C1QTNF8, CFAP90, IFT88, SNRPA, GRAMD2A, CEP83,
E2F7, CFAP141, TRPM8, ID4, TRAV34, AGR3, HEYL, HNRNPF, SCGB2A1, SMG6, WDR5B, C1orf87, EFCAB11, RAVER1, H3C15, AKIP1, SULT1C4, CRIP1, CCDC13, SRD5A2, GDPD2, EVI5, OR5V1, TBX19, SAP30BP,
FBXO36, C5, TEKT4, FBXW10, AKNA, C21orf58, FAM227B, DRC8, PIAS3, DNAAF2, POGLUT3, ZNF606, PROB1, C14orf93, CFAP58, MATN2, LDLRAD2, CNGA4, CGB7, ZNF475, ANKRD66, CD36, SAXO4, LRRC46, CCDC8,
ENSG00000286022, FAM124B, SMR3A, CEP162, ENSG00000275163, FOXD1, PHF21B, CROCC, GPR39, TAS2R14, PZP, CGA, PNPLA4, POTEE, MPDZ, VANGL2, ECM2, UNC119B, ZNF473, MUSK, RASSF10, PARD3, IRF2BPL, SMR3B, CDNF,
LEKR1, CSN3, TOGARAM2, C10orf105, ODAM, ZDHHC24, CYP4F12, BBOX1, ABCB11, STOML3, C7orf78, ANKMY1, CEP95, THNSL2, DTHD1, MAOB, TTLL3, SRPX2, TTC23L, CELSR1, EFEMP1, CAPS, CFAP299, WFDC3, DNAAF6,
HKDC1, LYPD1, WASHC1, PTX4, COL8A1, CSPP1, CCDC74B, CABS1, FADS2, TFPI2, H2AL1Q, MOV10, CRELD2, P2RX1, IGHV4-4, COLEC12, ITM2C, LTF, ABHD4, CCDC190, CFAP53, FGF2, PYROXD2, OR12D1, NEDD1,
MLEC, F2R, PCSK4, IVD, BCL7C, FADS1, PRMT2IP, ADAMTSL3, TTC38, PTCH1, SH2B2, PARD3B, C9orf43, DMGDH, CSRP2, RASSF9, DNAH3, SLC51B, F2RL2, FNDC7, SLC23A1, CCDC78, ENKUR, CD38, CCDC71,
RNF169, OR2J3, MGST1, LMNTD1, NRARP, IGSF9, SPATS1, PACRG, DLX4, TTC6, TBL1X, EFHB
